# larval body morphology variant

Organism: Caenorhabditis elegans
Source: WormBase phenotype annotations

Any variation in the overall structure or appearance of the animal as it progresses from hatching to adult compared to control animals.

Genes whose perturbation gives this phenotype (14):
- apl-1 (Amyloid-beta-like protein): (allele) WBPaper00029072
- dpy-14 (Nematode cuticle collagen N-terminal domain-containing protein): (allele) WBPaper00000031
- dpy-17 (Cuticle collagen dpy-17): (allele) WBPaper00000031
- emb-4 (AAA_12 domain-containing protein;DNA2/NAM7 helicase-like C-terminal domain-containing protein;Intron-binding protein aquarius): (allele) WB:WBVar00087767
- flh-1 (FLYWCH transcription factor 1): (allele) WBPaper00040526
- glp-1 (glp-1/Notch intracellular domain): (allele) WBPaper00001008
- hmp-2 (Armadillo/beta-catenin-like repeat protein;Beta-catenin-like protein hmp-2): (allele) WBPaper00048594
- hmr-1 (Cadherin-related hmr-1): (RNAi) WBPaper00048594
- lev-11 (Levamisole resistant protein 11;Tropomyosin;Tropomyosin isoforms a/b/d/f;Tropomyosin isoforms c/e): (RNAi) WBPaper00004944
- linc-109 (ncRNA): (RNAi) WBPaper00048594
- nhr-60 (Nuclear hormone receptor family member nhr-60): (RNAi) WBPaper00030774
- sqt-3 (Collagen triple helix repeat protein;Cuticle collagen 1): (allele) WBPaper00000031
- tbx-8 (T-box transcription factor tbx-8): (allele) WBPaper00040526
- tbx-9 (T-box transcription factor tbx-9): (allele) WBPaper00040526

Further genes annotated to more specific terms (18):
vha-5 mek-2 egg-6 eor-2 bus-19 lpr-1 lin-3 sem-5 lin-45 let-60 mls-2 mpk-1 ksr-2 let-765 let-23 lpr-3 ksr-1 let-653

Identifier: WBPhenotype:0000035
Parent terms: is a body morphology variant; is a developmental morphology variant; is a organismal phenotype
Child terms with annotated genes: rod like larval lethal (18)
